Transcription factor: ZIK1 (zinc finger protein interacting with K protein 1)
Species: Homo sapiens
Database: ChEA3 tissue library, all tissues
Content: genes co-expressed with the factor in samples of this tissue

Co-expressed genes (300):
ZNF141, MSANTD4, ZNF135, WRN, RNLS, PHIP, USP44, AASS, ZNF93, HFE, ZMYND19P1, RNFT2, EIF4E, ACAT2, PTBP2, SALL2, CBX5, AC008850.3, HMGB3, MSH2, SUCLA2, KPNA2, ZNF426, ZNF714, SINHCAF,
ZFP42, MORF4L1, ZNF121, GPBP1, NANOG, ZNF738, CSRP2, NASP, MEST, CXADR, TERF1, MMS22L, SEPTIN14P2, YTHDF2, DNAJC19P6, SRSF3, ZNF730, LDHB, ZNF350, XRCC5, SRP9, UBE2Q2P16, ZNF195, SON, L1TD1,
TET1, ZNF286A, DCAF13, SNRPN, NR6A1, TMEM167A, CRIPTO, ZCCHC10, WNK3, TRIQK, RO60, PSIP1, TPI1, NLGN4X, MTF2, TMEM170A, AC012354.8, BARD1, SUMO1, SGO2, ZNF566, PIMREG, ZNF677, TRIM59, ZNF525,
CRIPTO3, LRP6, AP3M2, ZNF43, ENAH, RBBP4, TRIM71, MACROH2A2, SLC7A3, ZNF649, ZCWPW2, HNRNPDL, SRSF10, ATAD5, SIRAL1, DNMT3A, OR51J1, PHC1, ZNF551, WBP4, ZNF826P, BEX3, DCP2, DEPDC1B, GSTA4,
HDC, PRDX3, HELLS, LRRN1, H2AZ1, INIP, TSPAN6, AC003005.4, KDM5B, ABHD12B, CCDC150, HDAC2, TGIF2, DPH5, MS4A2, HMGB1, POLI, SALL4, CHEK2, C18orf54, PAFAH1B3, SRSF6, ZNF287, ZNF286B, SNRNP27,
CD24, MYH10, VRTN, ELOVL6, IDH1, NIPA1, RPAIN, RIC3, ARIH2, CCSER1, NUDT11, ILF2, ZNF594, RANBP17, BRD3, GINS1, RBMX, GULP1, BCAT1, ZNF850, FNBP1L, PCDH11X, CTC-359D24.3, NREP, ZNF134,
LIN28A, ZIC2, VN1R110P, DCLRE1C, KLHL7, IPO5P1, SUMO2, LIN28B, UNC13B, LSM12, AC016727.3, ZNF322, PSMD14, FDFT1, AC022182.2, ORC3, TCF7L1, RAN, ZNF887P, POU3F4, SRSF7, MORN4, BIRC5, FZD3, ANKRD10,
ZNF876P, ZNF625, CCNB1, ZNF329, EIF4BP2, TMEM97, CENPE, TMSB15A, FZD7, MAPK1IP1L, ZNF462, TP53RK, BRD8, NUTF2, NAA16, RP11-382A20.3, MED6, HDIP1, ZNF549, SMARCE1, CHD7, DUXA, CLC, ZNF532, PATZ1,
GPR119, DTD1, ZNF862, IGDCC4, KIF14, HNRNPA1, ZNF253, PRDM5, JADE1, PRDM14, SNRNP25, NUSAP1, HMGXB4, TRIM61, DNAJC18, GSPT2, MPDZ, ABI2, ZUP1, BTF3L4, TRIM73, MISO1, GTPBP8, SYCE3, TCEAL8,
POLR3G, TIA1, RPGRIP1L, CHCHD6, ELP6, ACVR2B, RPL15, CNMD, ZNF16, MIS18A, GLYATL1P2, ZNF91, SBNO1, GJC1, ZNF663P, ZNF626, FBXO27, KLHL23, SMC3, PACRGL, GLB1L3, FIGN, ZNF814, AL365202.1, PDCD6IPP2,
CECR2, AC005281.1, DPPA4, RP11-255H23.2, FAM117B, POLB, MFAP2, C4orf46, ZNF281, HIP1, LIN9, SUCLA2P1, ADGRA1, HAUS1, PSMB5, MLLT10P1, CA14, RND2, IRAK1BP1, KNSTRN, CTD-2651B20.2, SLC25A33, CENPF, ZNF519, MBIP,
CCDC77, DNMT3B, C12orf76, ETNK1, CPT1C, ZNF99, ZNF571, MAP1B, SSR1, RP11-15H20.8, METTL6, ADH5, SKIDA1, UGP2, ZNF732, GLB1L, SDHAF4, APELA, CKAP2, AASDHPPT, PAAF1, RARS2, DMRTC1, ZNF382, PRDX2
